Organism: Homo sapiens
Source: Rat Genome Database disease ontology annotations
Evidence codes: EXP inferred from experiment; IAGP association of genotype and phenotype; ISO sequence orthology; ISS sequence or structural similarity

Genes annotated directly (41):
- GHR (growth hormone receptor): treatment, ISO PMID:21162131
- TPO (thyroid peroxidase): EXP from CTD PMID:12564727; IAGP from ClinVar; IAGP from ClinVar PMID:11061528; 5 more
- DYNC1H1 (dynein cytoplasmic 1 heavy chain 1): IAGP from ClinVar PMID:25741868
- TRHR (thyrotropin releasing hormone receptor): IAGP from ClinVar; ISS from MouseDO
- IGF1 (insulin like growth factor 1): ISO PMID:1718729
- DDX11 (DEAD/H-box helicase 11): IAGP from ClinVar PMID:25741868
- RUNX2 (RUNX family transcription factor 2): ISS from MouseDO
- BGLAP (bone gamma-carboxyglutamate protein): ISO PMID:7920889
- TSHR (thyroid stimulating hormone receptor): EXP from CTD PMID:12629076; ISO PMID:29507327; ISS from MouseDO
- NEFH (neurofilament heavy chain): ISO PMID:18845185
- GH1 (growth hormone 1): treatment, ISO PMID:21162131
- IGSF1 (immunoglobulin superfamily member 1): EXP from CTD PMID:23143598
- WDR36 (WD repeat domain 36): IAGP from ClinVar PMID:25741868
- TG (thyroglobulin): IAGP from ClinVar; IAGP from ClinVar PMID:10404833; IAGP from ClinVar PMID:11484898; 8 more
- PRPS1 (phosphoribosyl pyrophosphate synthetase 1): IAGP from ClinVar PMID:25741868
- ARID1B (AT-rich interaction domain 1B): IAGP from ClinVar; IAGP from ClinVar PMID:25741868
- ATP5PD (ATP synthase peripheral stalk subunit d): ISO PMID:21575372
- SLC5A5 (solute carrier family 5 member 5): IAGP from ClinVar PMID:10487695; IAGP PMID:9171822
- PAX8 (paired box 8): IAGP PMID:9590296; ISS from MouseDO
- SLC26A4 (solute carrier family 26 member 4): IAGP from ClinVar; IAGP from ClinVar PMID:25741868
- HBB (hemoglobin subunit beta): IAGP from ClinVar PMID:11830454
- ARPC5 (actin related protein 2/3 complex subunit 5): ISO PMID:23459330
- NEFL (neurofilament light chain): ISO PMID:18845185
- DUOX2 (dual oxidase 2): EXP from CTD PMID:16134168; IAGP from ClinVar; IAGP from ClinVar PMID:12110737; 9 more
- NSD1 (nuclear receptor binding SET domain protein 1): IAGP from ClinVar PMID:25741868
- NEFM (neurofilament medium chain): ISO PMID:18845185
- PRKAR1A (protein kinase cAMP-dependent type I regulatory subunit alpha): IAGP from ClinVar PMID:21651393
- DUOXA2 (dual oxidase maturation factor 2): IAGP from ClinVar; IAGP from ClinVar PMID:28492532
- SBDS (SBDS ribosome maturation factor): IAGP from ClinVar PMID:12496757
- SALL1 (spalt like transcription factor 1): IAGP from ClinVar PMID:28492532
- SLC26A7 (solute carrier family 26 member 7): IAGP from ClinVar; IAGP from ClinVar PMID:25741868; ISS from MouseDO
- PPARGC1A (PPARG coactivator 1 alpha): ISO PMID:20515651
- FOS (Fos proto-oncogene, AP-1 transcription factor subunit): ISO PMID:29330744
- G6PD (glucose-6-phosphate dehydrogenase): ISO PMID:23693027
- GNAS (GNAS complex locus): IAGP from ClinVar; IAGP from ClinVar PMID:10980525; IAGP from ClinVar PMID:11784876; 1 more
- INHBB (inhibin subunit beta B): ISO PMID:7819453
- EGR1 (early growth response 1): ISO PMID:23079472
- WDR44 (WD repeat domain 44): IAGP from ClinVar PMID:25741868
- NGFR (nerve growth factor receptor): treatment, ISO PMID:23312094
- TUBB1 (tubulin beta 1 class VI): IAGP from ClinVar; IAGP from ClinVar PMID:25741868
- FOXE1 (forkhead box E1): IAGP from ClinVar; ISS from MouseDO

Genes annotated directly: IAGP from ClinVar (7):
LHX3, SAMD9, OTX2, ADNP, TBL1X, SYN1, GLIS3

Further genes annotated to more specific terms (17):
- CLDN9 (claudin 9)
- DIAPH1 (diaphanous related formin 1)
- EZH2 (enhancer of zeste 2 polycomb repressive complex 2 subunit)
- FOXI1 (forkhead box I1)
- IRS4 (insulin receptor substrate 4)
- IYD (iodotyrosine deiodinase)
- KAT6B (lysine acetyltransferase 6B)
- KCNJ10 (potassium inwardly rectifying channel subfamily J member 10)
- NKX2-1 (NK2 homeobox 1)
- NKX2-5 (NK2 homeobox 5)
- OTOF (otoferlin)
- SMARCA2 (SWI/SNF related BAF chromatin remodeling complex subunit ATPase 2)
- THRA (thyroid hormone receptor alpha)
- TSHB (thyroid stimulating hormone subunit beta)
- TSHR-AS1 (TSHR antisense RNA 1)
- TTF1 (transcription termination factor 1)
- UBE3B (ubiquitin protein ligase E3B)

Disease: congenital hypothyroidism
A hypothyroidism that is present at birth.
Identifier: DOID:0050328
Synonyms: congenital myxedema; Cretinism; Endemic Cretinism; Fetal Iodine Deficiency Disorder
Parent terms: is a physical disorder; is a hypothyroidism; is a Dwarfism; is a Endocrine Bone Diseases
Child terms with annotated genes: Ohdo syndrome, SBBYS variant (3); neonatal diabetes mellitus with congenital hypothyroidism (1); familial thyroid dyshormonogenesis (12); Weaver syndrome (2); Congenital Nongoitrous Hypothyroidism (11); Brain-Lung-Thyroid Syndrome (1)
